# SYNTHALIN

Organism: Homo sapiens
Source: Probes & Drugs

Targets (4):
- MEN1 (menin 1): biochemical pActivity 4.4
- KMT2A (lysine methyltransferase 2A): biochemical pActivity 4.4
- CYP1A2 (cytochrome P450 family 1 subfamily A member 2): biochemical pActivity 4.5
- FFP: biochemical pActivity 4.05
